Phenotype: cell fate specification
Species: Danio rerio
Database: ZFIN single-gene phenotypes, by affected structure or process
Description: The cellular developmental process involved in cell fate commitment in which the cell is designated to follow a developmental path, unless they receive extrinsic cues that direct an alternative fate.
Identifier: GO:0001708
Parent terms: is a cellular developmental process; part of cell fate commitment
Child terms with annotated genes: endodermal cell fate specification (5); mesodermal cell fate specification (4); epidermal cell fate specification (4); glial cell fate specification (4); neuron fate specification (7); stem cell fate specification (2); cell fate specification involved in pattern specification (4); cardiac cell fate specification (3)
Aspect: biological process

Genes whose perturbation gives this phenotype (1):
- ppdpfa (pancreatic progenitor cell differentiation and proliferation factor a): (disrupted) AB + MO1-ppdpfa ZDB-PUB-081218-9

Further genes annotated to more specific terms (27):
bmp7a, ctr9, disc1, eomesa, evx1, evx2, foxh1, foxi3a, foxi3b, fzd8a, her5, hes4, klf2a, klf2b, med12, mib1, mixl1, mych, nkx2.2a, nrg1, polr1c, prdm12b, racgap1, rtf1, sox32,
tcf7l1a, tmem88a
